Phenotype: Reduced procollagen-lysine,2-oxoglutarate 5-dioxygenase 1 activity in cultured fibroblasts
Species: Homo sapiens
Database: Human Phenotype Ontology gene annotations
Description: Concentration or activity of procollagen-lysine,2-oxoglutarate 5-dioxygenase 1 (PLOD1; also known as Lysyl hydroxylase; EC 1.14.11.4) as measured in cultured fibroblasts is below the limits of normal. PLOD1 catalyzes the formation of hydroxylysine in collagens and other proteins with collagen-like amino acid sequences, by the hydroxylation of lysine residues in X-lys-gly sequences.
Identifier: HP:6000826
Parent terms: is a Abnormal enzyme activity in cultured fibroblasts

Genes with this phenotype in their diseases (1):
- PLOD1 (procollagen-lysine,2-oxoglutarate 5-dioxygenase 1): Ehlers-Danlos syndrome, kyphoscoliotic type 1 (OMIM:225400, 10/10)
